lamellipodium organization
Homo sapiens, Harmonizome dataset GO Biological Process Annotations 2025

A process that is carried out at the cellular level which results in the assembly, arrangement of constituent parts, or disassembly of a lamellipodium. A lamellipodium is a thin sheetlike process extended by the leading edge of a crawling fibroblast; contains a dense meshwork of actin filaments. (Gene Ontology, GO_0097581)

Link: http://amigo.geneontology.org/amigo/term/GO:0097581
Set type: biological process
Association: gene-biological process associations from curated gene annotations
Measurement: association by literature curation

Genes (31):
- ABLIM2 (actin binding LIM protein family member 2)
- ITGB1 (integrin subunit beta 1)
- MYO9B (myosin IXB)
- DMTN (dematin actin binding protein)
- PARVB (parvin beta)
- CYFIP1 (cytoplasmic FMR1 interacting protein 1)
- GOLPH3 (golgi phosphoprotein 3)
- ARHGEF4 (Rho guanine nucleotide exchange factor 4)
- SNX1 (sorting nexin 1)
- RHOD (ras homolog family member D)
- CDH13 (cadherin 13)
- RNASE1 (ribonuclease A family member 1, pancreatic)
- SPATA13 (spermatogenesis associated 13)
- ABLIM3 (actin binding LIM protein family member 3)
- ARHGEF6 (Rac/Cdc42 guanine nucleotide exchange factor 6)
- P2RY12 (purinergic receptor P2Y12)
- KIT (KIT proto-oncogene, receptor tyrosine kinase)
- CARMIL1 (capping protein regulator and myosin 1 linker 1)
- CCDC88A (coiled-coil and HOOK domain protein 88A)
- ARHGEF7 (Rho guanine nucleotide exchange factor 7)
- PHPT1 (phosphohistidine phosphatase 1)
- ABLIM1 (actin binding LIM protein 1)
- PTPRU (protein tyrosine phosphatase receptor type U)
- ARFIP2 (ARF interacting protein 2)
- CTTN (cortactin)
- WASF1 (WASP family member 1)
- SPEF1 (sperm flagellar and cilia associated 1)
- WHAMM (WASP homolog associated with actin, golgi membranes and microtubules)
- VCL (vinculin)
- S1PR1 (sphingosine-1-phosphate receptor 1)
- SNX2 (sorting nexin 2)
